Mycoplasmoides pirum: curated Gene Ontology annotations
Source: UniProt-GOA
Evidence codes: ISS sequence or structural similarity

pyrimidine nucleoside metabolic process (biological process, GO:0006213)
- deoA (Thymidine phosphorylase): involved in, ISS PMID:9924029

thymidine phosphorylase activity (molecular function, GO:0009032)
- deoA: enables, ISS PMID:9924029
